DYRK1B (dual specificity tyrosine phosphorylation regulated kinase 1B)
Homo sapiens, KEA3, PTMsigDB library

Content: substrates from PTMsigDB

Substrates (7):
- CCND1 (cyclin D1)
- CDKN1A (cyclin dependent kinase inhibitor 1A)
- DYRK1B (dual specificity tyrosine phosphorylation regulated kinase 1B)
- H3-3A (H3.3 histone A)
- HNF1A (HNF1 homeobox A)
- ID2 (inhibitor of DNA binding 2)
- SF3B1 (splicing factor 3b subunit 1)
